Organism: Danio rerio
Source: Alliance of Genome Resources disease annotations
Evidence codes: IEA electronic annotation

Associated genes (3):
- adam10a (ADAM metallopeptidase domain 10a): implicated via orthology, IEA based on ADAM10 (Hsa)
- adam10b (ADAM metallopeptidase domain 10b): implicated via orthology, IEA based on kuz (Dme); IEA based on ADAM10 (Hsa)
- si:ch1073-396h14.1 (si:ch1073-396h14.1): implicated via orthology, IEA based on kuz (Dme)

Disease: Alzheimer's disease 18
An Alzheimer's disease that has material basis in a mutation in the ADAM10 gene on chromosome 15q21.
Identifier: DOID:0110050
Synonyms: AD18; Alzheimer's disease 18, late onset; Alzheimer disease 18; late-onset Alzheimer disease-18
Parent terms: is a monogenic disease; is a Alzheimer's disease
